15856041-Figure1
Homo sapiens, Harmonizome dataset GeneSigDB Published Gene Signatures

Study: PMID:15856041
Link: http://genesigdb.org/genesigdb/signaturedetail.jsp?signatureId=15856041-Figure1
Set type: PubMedID
Association: gene-PubMedID associations by PubMedID of publication reporting gene signature
Measurement: association by data aggregation

Genes (66):
AK4, ALPL, CCDC60, CDH1, CHST2, COL22A1, DPPA4, DPPA5, DSP, E2F1, EFEMP1, ELOVL6, ERCC6L, ETV4, ETV5, FGD1, GLDC, GPRC5C, H1-2, HRK, KHDC3L, KIT, KLRG2, L1TD1, LIN28A,
LRP4, MEX3A, MNX1, MPHOSPH6, MYBL2, MYCL, MYCN, NANOG, NANOS3, NFE2L3, NSMAF, PDPN, PHLDA3, PIF1, PIM2, PRDM1, PYY2, RAB15, RESF1, SALL4, SCGB3A2, SHD, SLC25A16, SLC25A29, SLC43A1,
SLC66A3, SLC7A3, SOX15, SOX17, ST6GAL1, SUSD2, TCL1A, TCL1B, TEAD4, TENT5B, TFAP2C, TFCP2L1, TMEM51, TNFRSF12A, UPP1, WDHD1
